primary adaptive immune response involving T cells and B cells
Rattus norvegicus, Gene Ontology annotations

An adaptive immune response mediated by naive T or B cells against an antigen not previously encountered by immune system.

Identifier: GO:0090721
Parent terms: is a adaptive immune response based on somatic recombination of immune receptors built from immunoglobulin superfamily domains; is a primary adaptive immune response
Aspect: biological process
Evidence codes: ISO sequence orthology

Genes annotated directly (1):
- Bach2 (BACH transcriptional regulator 2): involved in, ISO
